Outer Pillar Cell, Inner Ear
Mus musculus, CellMarker 2.0

Papers: CD44 is a marker for the outer pillar cells in the early postnatal mouse inner ear. Journal of the Association for Research in Otolaryngology : JARO 2010 (PMID 20386946)
Tissue: Inner Ear
Condition: normal

Marker genes (1):
- Cd44 (CD44 antigen): experiment (PMID 20386946)
